Gene set: MP:0009455 enhanced cued conditioning behavior
Species: Mus musculus
Database: Enrichr library MGI Mammalian Phenotype 2017
Set type: genes associated with a phenotype

Genes (9):
- Btbd9 (BTB domain containing 9)
- Cacna1c (calcium channel, voltage-dependent, L type, alpha 1C subunit)
- Comt (catechol-O-methyltransferase)
- Cyfip1 (cytoplasmic FMR1 interacting protein 1)
- Dtnbp1 (dystrobrevin binding protein 1)
- Gabra2 (gamma-aminobutyric acid type A receptor subunit alpha 2)
- Kctd12 (potassium channel tetramerisation domain containing 12)
- Lrrtm1 (leucine rich repeat transmembrane neuronal 1)
- Spire1 (spire type actin nucleation factor 1)
